# 15604209-Table2b

Organism: Homo sapiens
Source: Harmonizome dataset GeneSigDB Published Gene Signatures
Set type: PubMedID
Association: gene-PubMedID associations by PubMedID of publication reporting gene signature
Measurement: association by data aggregation

Genes (83):
- AP2B1 (adaptor related protein complex 2 subunit beta 1)
- ETHE1 (ETHE1 persulfide dioxygenase)
- IL2RG (interleukin 2 receptor subunit gamma)
- CHST7 (carbohydrate sulfotransferase 7)
- CNOT8 (CCR4-NOT transcription complex subunit 8)
- RBM8A (RNA binding motif protein 8A)
- ATP6V0C (ATPase H+ transporting V0 subunit c)
- KEAP1 (kelch like ECH associated protein 1)
- RCOR1 (REST corepressor 1)
- USP24 (ubiquitin specific peptidase 24)
- ORM1 (orosomucoid 1)
- PRR4 (proline rich 4)
- CTIF (cap binding complex dependent translation initiation factor)
- HSP90AB1 (heat shock protein 90 alpha family class B member 1)
- PNPLA4 (patatin like domain 4, phospholipase and triacylglycerol lipase)
- CAMK2B (calcium/calmodulin dependent protein kinase II beta)
- FXYD2 (FXYD domain containing ion transport regulator 2)
- NDUFS4 (NADH:ubiquinone oxidoreductase subunit S4)
- PSMA6 (proteasome 20S subunit alpha 6)
- ORC1 (origin recognition complex subunit 1)
- CDH1 (cadherin 1)
- SLC25A14 (solute carrier family 25 member 14)
- PEX7 (peroxisomal biogenesis factor 7)
- TYK2 (tyrosine kinase 2)
- LTB (lymphotoxin beta)
- MCM3 (minichromosome maintenance complex component 3)
- UQCRQ (ubiquinol-cytochrome c reductase complex III subunit VII)
- LCAT (lecithin-cholesterol acyltransferase)
- GREM1 (gremlin 1, DAN family BMP antagonist)
- PTPRR (protein tyrosine phosphatase receptor type R)
- POLR2B (RNA polymerase II subunit B)
- MYH7B (myosin heavy chain 7B)
- RAB11A (RAB11A, member RAS oncogene family)
- MRPL23 (mitochondrial ribosomal protein L23)
- CLDN5 (claudin 5)
- PFDN1 (prefoldin subunit 1)
- CRABP1 (cellular retinoic acid binding protein 1)
- ING2 (inhibitor of growth family member 2)
- RAE1 (ribonucleic acid export 1)
- CDH13 (cadherin 13)
- TACSTD2 (tumor associated calcium signal transducer 2)
- MLLT10 (MLLT10 histone lysine methyltransferase DOT1L cofactor)
- ERBB3 (erb-b2 receptor tyrosine kinase 3)
- TIMP1 (TIMP metallopeptidase inhibitor 1)
- CKMT2 (creatine kinase, mitochondrial 2)
- EN2 (engrailed homeobox 2)
- HSF1 (heat shock transcription factor 1)
- MAPK8 (mitogen-activated protein kinase 8)
- PSMC3IP (PSMC3 interacting protein)
- GIT2 (GIT ArfGAP 2)
- NDUFS2 (NADH:ubiquinone oxidoreductase core subunit S2)
- HOXD13 (homeobox D13)
- QPCT (glutaminyl-peptide cyclotransferase)
- FAM168A (family with sequence similarity 168 member A)
- LDB1 (LIM domain binding 1)
- NHLH1 (nescient helix-loop-helix 1)
- TOP3B (DNA topoisomerase III beta)
- YWHAE (tyrosine 3-monooxygenase/tryptophan 5-monooxygenase activation protein epsilon)
- B3GAT3 (beta-1,3-glucuronyltransferase 3)
- ADM (adrenomedullin)
- NUP188 (nucleoporin 188)
- IGSF9B (immunoglobulin superfamily member 9B)
- PICK1 (protein interacting with PRKCA 1)
- NCOR2 (nuclear receptor corepressor 2)
- SMAD7 (SMAD family member 7)
- DUSP8 (dual specificity phosphatase 8)
- SEC14L1 (SEC14 like lipid binding 1)
- CASP7 (caspase 7)
- CCHCR1 (coiled-coil alpha-helical rod protein 1)
- ESS2 (ess-2 spliceosome associated protein)
- ATP6V0D1 (ATPase H+ transporting V0 subunit d1)
- PTPRF (protein tyrosine phosphatase receptor type F)
- TMED9 (transmembrane p24 trafficking protein 9)
- SGK1 (serum/glucocorticoid regulated kinase 1)
- PRR3 (proline rich 3)
- PNMT (phenylethanolamine N-methyltransferase)
- MYO1E (myosin IE)
- TEAD3 (TEA domain transcription factor 3)
- MTF2 (metal response element binding transcription factor 2)
- PIK3R4 (phosphoinositide-3-kinase regulatory subunit 4)
- TRAM2 (translocation associated membrane protein 2)
- PFDN4 (prefoldin subunit 4)
- MYL6 (myosin light chain 6)

Study: PMID:15604209
Link: http://genesigdb.org/genesigdb/signaturedetail.jsp?signatureId=15604209-Table2b
